Notch-1 receptor (NOTCH1)
Therapeutic Target Database, clinical trial target

Gene: NOTCH1
Synonyms: hN1; Translocationassociated notch protein TAN1; Translocation-associated notch protein TAN-1; TAN1; Notch 1 intracellular domain; Notch 1; Neurogenic locus notch homolog protein 1; NICD
Class: Notch protein
Function: Upon ligand activation through the released notch intracellular domain (NICD) it forms a transcriptional activator complex with RBPJ/RBPSUH and activates genes of the enhancer of split locus. Affects the implementation of differentiation, proliferation and apoptotic programs. Involved in angiogenesis; negatively regulates endothelial cell proliferation and migration and angiogenic sprouting. Involved in the maturation of both CD4(+) and CD8(+) cells in the thymus. Important for follicular differentiation and possibly cell fate selection within the follicle. During cerebellar development, functions as a receptor for neuronal DNER and is involved in the differentiation of Bergmann glia. Represses neuronal and myogenic differentiation. May play an essential role in postimplantation development, probably in some aspect of cell specification and/or differentiation. May be involved in mesoderm development, somite formation and neurogenesis. May enhance HIF1A function by sequestering HIF1AN away from HIF1A. Required for the THBS4 function in regulating protective astrogenesis from the subventricular zone (SVZ) niche after injury. Involved in determination of left/right symmetry by modulating the balance between motile and immotile (sensory) cilia at the left-right organiser (LRO). Functions as a receptor for membrane-bound ligands Jagged-1 (JAG1), Jagged-2 (JAG2) and Delta-1 (DLL1) to regulate cell-fate determination.

Drugs by highest clinical status
Phase 1/2: LY3039478 (inhibitor)
Phase 1: OMP-52M51
